# Myosin complex

Organism: Homo sapiens
Source: Enrichr library Jensen COMPARTMENTS
Set type: proteins located in a subcellular compartment
Resource: http://compartments.jensenlab.org/

Genes (67):
- ACTG2 (actin gamma 2, smooth muscle)
- BMF (Bcl2 modifying factor)
- CCDC102A (coiled-coil domain containing 102A)
- CGN (cingulin)
- CGNL1 (cingulin like 1)
- DYNLL2 (dynein light chain LC8-type 2)
- J3KTN4
- MYBPC1 (myosin binding protein C1)
- MYBPC2 (myosin binding protein C2)
- MYBPC3 (myosin binding protein C3)
- MYBPH (myosin binding protein H)
- MYH1 (myosin heavy chain 1)
- MYH10 (myosin heavy chain 10)
- MYH11 (myosin heavy chain 11)
- MYH13 (myosin heavy chain 13)
- MYH14 (myosin heavy chain 14)
- MYH15 (myosin heavy chain 15)
- MYH2 (myosin heavy chain 2)
- MYH3 (myosin heavy chain 3)
- MYH4 (myosin heavy chain 4)
- MYH6 (myosin heavy chain 6)
- MYH7 (myosin heavy chain 7)
- MYH7B (myosin heavy chain 7B)
- MYH8 (myosin heavy chain 8)
- MYH9 (myosin heavy chain 9)
- MYL1 (myosin light chain 1)
- MYL11 (myosin light chain 11)
- MYL12A (myosin light chain 12A)
- MYL12B (myosin light chain 12B)
- MYL2 (myosin light chain 2)
- MYL3 (myosin light chain 3)
- MYL4 (myosin light chain 4)
- MYL5 (myosin light chain 5)
- MYL6 (myosin light chain 6)
- MYL6B (myosin light chain 6B)
- MYL7 (myosin light chain 7)
- MYL9 (myosin light chain 9)
- MYO10 (myosin X)
- MYO15A (myosin XVA)
- MYO15B (myosin XVB)
- MYO16 (myosin XVI)
- MYO18A (myosin XVIIIA)
- MYO18B (myosin XVIIIB)
- MYO19 (myosin XIX)
- MYO1A (myosin IA)
- MYO1B (myosin IB)
- MYO1C (myosin IC)
- MYO1D (myosin ID)
- MYO1E (myosin IE)
- MYO1F (myosin IF)
- MYO1G (myosin IG)
- MYO1H (myosin IH)
- MYO3A (myosin IIIA)
- MYO3B (myosin IIIB)
- MYO5A (myosin VA)
- MYO5B (myosin VB)
- MYO5C (myosin VC)
- MYO6 (myosin VI)
- MYO7A (myosin VIIA)
- MYO7B (myosin VIIB)
- MYO9A (myosin IXA)
- MYO9B (myosin IXB)
- MYOM2 (myomesin 2)
- SHROOM1 (shroom family member 1)
- SHROOM4 (shroom family member 4)
- TRIM32 (tripartite motif containing 32)
- TTN (titin)
